# 3-hydroxy-2-methylbutyryl-CoA dehydrogenase activity

Organism: Gallus gallus
Source: Gene Ontology annotations
Aspect: molecular function
Evidence codes: IEA electronic annotation

Catalysis of the reaction: NAD+ + 2-methyl-3-hydroxybutyryl-CoA = NADH + H+ + 2-methylaceto-acetyl-CoA.

Genes annotated directly (1):
- HSD17B10 (hydroxysteroid (17-beta) dehydrogenase 10): enables, IEA

Identifier: GO:0047015
Parent terms: is a oxidoreductase activity, acting on the CH-OH group of donors, NAD or NADP as acceptor
